GO0016624 oxidoreductase activity acting on the aldehyde or oxo group of donors disulfide as acceptor
Mus musculus, miEAA, miRWalk GO mature

microRNAs (1):
- mmu-miR-541-5p
